Organism: Homo sapiens
Source: Enrichr library DisGeNET
Set type: genes associated with a disease
Resource: https://www.disgenet.org

Genes (74):
NFE2, DBA2, CYB5R3, ACO1, EGLN2, APOC3, TMED7-TICAM2, CBLL2, HAMP, ABL1, EGLN3, ARHGEF7, HBB, EGFR, SDHD, TICAM2, PPP1R13B, PSMD9, CBFA2T2, SERPINE1, EDN1, EGLN1, ELOC, RN7SL263P, VHL,
RUNX1, HBG2, SOCS1, ASXL1, GYPA, FUT1, TSC1, NFKB1, ZNRD2, IL7, SETD2, ACVRL1, CD34, APOB, NPTN, EPOR, JAK2, PRKN, ATXN1, CD40, PIK3R1, CUL2, APOA4, PDC, HBA1,
RBX1, TCHP, VEGFA, EPO, PIK3R2, IFI27, ASCC1, HIF1A, BCR, EPAS1, PPP1R12C, MUL1, BCL2L1, FH, CD177, RAPGEF5, ELOB, CBLIF, SLC30A10, GH1, DCTN6, TMED7, PKLR, ENG

Gene set: Polycythemia
